Transcription factor: FOXJ3 (forkhead box J3)
Species: Homo sapiens
Database: ChEA3 tissue library, endocrine glands
Content: genes co-expressed with the factor in samples of this tissue

Co-expressed genes (300):
ZKSCAN8, FEM1C, LTN1, ZBTB34, CELF1, ZSWIM6, CHD1, USP36, REST, AGFG1, PWWP2A, RBM27, TUT7, CCNT1, FBXO33, ZBTB1, MFAP3, SYNJ1, NUP153, RCOR1, PPTC7, RPRD1B, PAQR3, NUFIP2, UBE4A,
GNA13, ABHD17B, KPNA4, RBM15, E2F3, ARHGAP5, ZNF670, ETF1, PTAR1, ZNF800, ZBTB11, BAG4, LARP1B, ZBTB33, POLR3D, SP4, PPAT, DIS3, SEC61A2, MTND5P26, MYSM1, SRP54, MKLN1, KLHL11, PI4K2A,
DNTTIP2, ZNF473, ZNF451, UHRF2, PUM1, ZNF12, TOR1B, ZNF281, PPP2R2A, ZNF805, TRIM3, RP11-18B3.2, SCYL2, HIF1A, MOB1A, UBQLN1, RLF, ATXN7, LIN54, CLTC, SRFBP1, PAXBP1, SMCR8, LPIN2, PTBP3,
ZNF35, SEC24A, VEZF1, CBL, C1GALT1, B3GNT5, HIVEP2, KLHL26, ZBTB21, TOPORS, MID1, NFIL3, ILRUN, MMGT1, MAPRE1, M6PR, KCTD9, ZBTB6, SLK, PPP1R15B, CTD-2540L5.9, SLC19A2, OSER1, ZNF695, SLC39A14,
LCORL, RBM12, GNG12, SPAG9, HACD2, HECA, TMED7-TICAM2, ZNF317, ZNF878, NBPF14, GCNT7, ARL13B, SOCS4, MAGEA3, SMG1, MTND4P32, LAMP2, NBPF19, ADAM17, MAFG, USP24, CTDSPL2, MEF2A, OSBPL8, MED1,
ZNF398, HEATR1, FRYL, MAPK6, DYRK3, RALGAPA1P1, SENP1, RP11-393I2.2, ZBTB9, MKRN2, FERMT2, FHIP1A, YES1, LPXN, TAF4B, TAF4, RAD18, ADAM20, ENTPD7, CBX5P1, ADNP2, USP12, HNRNPK, RPS6KA3, ZNF654,
GAPVD1, LUZP1, MBNL1, MEX3B, RAB8B, CTBP2P8, FTH1P15, CD164, DDX20, MARK2P8, SGPP1, ANKRD17, PALS1, RLIM, OCLM, ELL, OTUD3, BTBD1, URB2, UBR4, COX6A1P2, NOTCH2, FRAT2, TXLNG, EIF5,
TTI1, MAGEA2, NUP58, TRIM37, RNF114, ZNF644, ATP13A3, SLAIN2, ANKHD1, VPS26C, VPS18, RRN3, BRWD3, FOXD1, MTCYBP32, FBXO30, KLHL15, TRMT61A, ZBTB26, NPAT, AFTPH, YOD1, GEM, EAF1, VAC14,
ATXN1L, TMPPE, GS1-124K5.12, KLHL25, ZCCHC2, PLEKHA8, ELL2, RP4-814D15.1, RAD17P2, HBP1, SIX4, DHX8, RELT, BAZ1B, HMGB1P14, PSEN1, ZNF441, TPST1, PLAGL2, PPP1R12A, FMR1, ADAM21, PPP1R15A, ZSCAN22, TNPO1,
MAPK6P3, TRPC4, NXT1, ZFYVE1, ARL5B, IFRD1, SIRT1, PANK3, KCTD7, NR3C1, FUBP1, XRCC3, GPR3, KYAT1, ARL8B, UBTD2, CLDND1, PNRC2, YTHDF2, NEMP1, BRAP, DYRK1A, SON, PAICSP1, AKIRIN1,
QRICH1, GPBP1L1, AL590235.1, CHD8, TMED5, ATP2B1, BACH1, RASAL2, AC002075.3, SDCBP, PDHA1P1, PRPF38A, RP11-235P11.1, RP11-529H22.1, SCML1, TMEM38B, MXD1, RNF138, MAP3K9, ZNF146, SKIL, TPBG, SPDYE16, HNRNPA1P68, PVR,
MTF1, RNF175, ATG14, ZSCAN20, NFAT5, AMD1, ZNF207, SPTY2D1, SEC24B, MAGEA2B, SLC9A6, RP11-814E24.1, AFG2B, CUL2, CCDC93, RRAGD, EYA3, ACTG1P3, TIPARP, TLK2, BMI1, BNIP2, NCR3LG1, FASTKD2, EPHA5
